HOXA2 (homeobox A2)
Homo sapiens, ChEA3 tissue library, liver

Content: genes co-expressed with the factor in samples of this tissue

Co-expressed genes (300):
EML1, RP11-758N13.3, PURG, RP11-170N16.2, ANKRD34A, PNMA8B, FCGR1CP, TAS2R40, MTND2P6, BTF3P15, ASB10, RP11-1134I14.6, CCNL2P1, TSEN15P2, CTD-2182N23.1, TRAV38-2DV8, AGGF1P1, RPL35AP31, TTC21A, RP11-144G6.13, HNRNPCP6, TRAV29DV5, CIB3, RP11-111F5.2, APOOL,
GPM6A, ARHGEF33, MINAR1, FHL3, AGGF1P2, TMTC3, CD1E, MEIKIN, IGHEP2, PLN, ZNF302, RPSAP44, CLLU1-AS1, SUSD5, TRAV13-2, RBM43P1, SNX21, RP11-318A15.7, CYP27C1, C17orf100, THAP8, CTD-2165H16.3, KCNA1, RP3-395C13.1, RP11-345J4.1,
HUS1B, TNRC18P2, BTF3P8, ZNF557, PDE1B, RP11-157G21.2, NEPNP, IGKV1-13, XXBAC-BPG541D20.6, CNPY4, IQCF1, CLCN1, CR2, FBXL9P, OR51E1, NECAP2, MFAP1P1, HLA-DRB7, CTD-3107M8.2, RP11-57G10.1, RP11-451J24.1, RP11-38C17.1, MTCYBP16, RP11-309L24.6, DNAJC18,
ALKAL1, RNF17, CAMKK1, ACTRT1, ARMCX2, B3GLCT, RP9P, AC019181.3, RPS2P24, HTR3C, SPATA4, XXBAC-BCX360G3.2, XXBAC-BPG554J19.2, KBTBD12, TYR, RPL7P13, LCMT2, ABC13-47488600E17.1, RP11-529J17.3, TRBV23-1, P3H1, ZNF81, GRAP, FKBP9, UBE2D1,
EXTL2, GMCL1P2, MINDY4, EFCAB6, RP11-927P21.5, THEMIS, MTND4LP5, GJC2, WDR53, AC091654.7, MYADML, RP11-75L1.2, RAB38, SLC25A35, MARVELD1, RPL5P11, CDK20, AC083873.4, PRR19, CPT1C, AC098614.2, TRBV6-4, CIPC, ASNSP4, SIT1,
MAMDC2, RP11-483K5.2, PIK3CA, TAF1L, DPH7, RP11-927P21.7, NDUFAF4P1, ZFP69B, RP11-292B8.2, AFAP1L1, RPL7AP73, VN1R105P, RP11-953B20.2, ZNF570, KLC3, RP11-548K12.12, CUL2, PRX, TCEAL7, RPL35P8, RP11-719L21.1, REM1, IGKV2-4, BP-21201H5.1, BMX,
CCR10, FHOD1, NXPE3, LDAH, PCBP3, NANOS3, BTF3L4P3, CTD-2522B17.8, DNAJB4, SLCO5A1, ATP5PBP3, AC013262.1, SGCD, AC010150.1, RP11-90H3.1, RP11-613M10.8, BNIP3P37, AKR1B1P7, MTND2P8, NACAD, ACTA2, FOXF1, AC012314.19, FCRLB, BTBD7P1,
FCER2, FGD5P1, IKBKE, RP11-108B14.4, SOCS5, OLFML2A, ADAT3, CTC-232P5.4, RP11-851M3.1, CHST14, CD6, ATG16L1, CTXN1, SAMTOR, IGBP1P4, RABGEF1, ASB2, TSHZ3, KBTBD2, DSE, CEP112, TBKBP1, RP11-165H4.2, RP11-621K7.1, CENPCP1,
RP11-24C14.1, PLD6, CD300C, GNG10, CDC73, HNRNPA1L2, POGLUT3, GS1-388B5.4, ZNF184, NIPAL3, RPL34P26, CALHM2, GBA1LP, PARVA, RBM7, FRG2, RPL5P33, UBTD1, LAYN, MTCO3P13, FAM167B, B4GALT2, IGHV1-46, RPL5P15, COL1A2,
SPATA32, RPL3P10, GYS1, RPL9P5, NOD1, FKBP14, HOXB5, FCHSD1, RP13-93L13.2, DZIP1, WDR75, CCL11, RFTN2, FUT8, NOG, SYDE1, WWTR1, PHETA2, KITLG, RECK, NFATC4, FKBP1A, MTND1P2, IGKV2OR2-1, P3H3,
CBX1, NXT2, CLEC14A, TPMTP2, CTA-351J1.1, MILR1, ZNF157, ZNF48, PPIAP33, CXorf58, BMPR2, ACOX3, THAP5P1, ERG, CTB-50L17.2, RP11-34E5.4, CCDC80, RP11-230C9.1, PRSS40A, RIN1, LAP3P2, VAMP3, ANKRD13B, RP11-356M20.2, FBXO30,
NPM1P41, RAPGEF3, CAND2, GPATCH1, GNA12, RP1-13D10.3, IGHV3-43, TUBA1A, CCDC89, CTD-2345M20.2, CD248, EVA1B, RP11-302M6.4, MAP7D3, CIART, RP11-686D22.7, HRH1, VPS33B, FZD1, SRGAP2C, LRRC37A13P, SCN4B, AKNAD1, DSEL, HOXA5
